MYOSMINE
Homo sapiens, Probes & Drugs

Targets (4):
- CHRNB2 (cholinergic receptor nicotinic beta 2 subunit): biochemical pActivity 5.48
- CYP1A2 (cytochrome P450 family 1 subfamily A member 2): biochemical pActivity 4.9
- THRB (thyroid hormone receptor beta): biochemical pActivity 6.7
- CHRNA4 (cholinergic receptor nicotinic alpha 4 subunit): biochemical pActivity 5.48
